B cell - Skin
Homo sapiens, Enrichr library HuBMAP ASCTplusB augmented 2022

Set type: marker genes of a cell type
Resource: https://hubmapconsortium.github.io/ccf-asct-reporter/

Genes (102):
- SIGLEC7 (sialic acid binding Ig like lectin 7)
- SELP (selectin P)
- CLECL1 (C-type lectin like 1)
- TLR8 (toll like receptor 8)
- CD300LF (CD300 molecule like family member f)
- GIMAP6 (GTPase, IMAP family member 6)
- IRF8 (interferon regulatory factor 8)
- WDFY4 (WDFY family member 4)
- IRAG2 (inositol 1,4,5-triphosphate receptor associated 2)
- BTLA (B and T lymphocyte associated)
- CD3D (CD3 delta subunit of T-cell receptor complex)
- NKG7 (natural killer cell granule protein 7)
- ARHGAP4 (Rho GTPase activating protein 4)
- C11orf21 (chromosome 11 open reading frame 21)
- CD3E (CD3 epsilon subunit of T-cell receptor complex)
- TRDC (T cell receptor delta constant)
- GIMAP7 (GTPase, IMAP family member 7)
- NME8 (NME/NM23 family member 8)
- IGHA1 (immunoglobulin heavy constant alpha 1)
- MPEG1 (macrophage expressed 1)
- DTHD1 (death domain containing 1)
- C2 (complement C2)
- MS4A4A (membrane spanning 4-domains A4A)
- HK3 (hexokinase 3)
- BIN2 (bridging integrator 2)
- CCR2 (C-C motif chemokine receptor 2)
- LCP2 (lymphocyte cytosolic protein 2)
- IGKC (immunoglobulin kappa constant)
- GAPT (GRB2 binding adaptor protein, transmembrane)
- MS4A1 (membrane spanning 4-domains A1)
- NRROS (negative regulator of reactive oxygen species)
- LILRA4 (leukocyte immunoglobulin like receptor A4)
- MS4A6A (membrane spanning 4-domains A6A)
- TRGC2 (T cell receptor gamma constant 2)
- STAP1 (signal transducing adaptor family member 1)
- GIMAP8 (GTPase, IMAP family member 8)
- GZMA (granzyme A)
- ADAMDEC1 (ADAM like decysin 1)
- AOAH (acyloxyacyl hydrolase)
- CD79B (CD79b molecule)
- IKZF1 (IKAROS family zinc finger 1)
- KLRB1 (killer cell lectin like receptor B1)
- CYBB (cytochrome b-245 beta chain)
- SASH3 (SAM and SH3 domain containing 3)
- CD53 (CD53 molecule)
- SIGLEC9 (sialic acid binding Ig like lectin 9)
- LILRA1 (leukocyte immunoglobulin like receptor A1)
- IL18RAP (interleukin 18 receptor accessory protein)
- RNASE6 (ribonuclease A family member 6)
- CD8A (CD8 subunit alpha)
- JAML (junction adhesion molecule like)
- PARVG (parvin gamma)
- MS4A14 (membrane spanning 4-domains A14)
- CLEC9A (C-type lectin domain containing 9A)
- SLAMF1 (signaling lymphocytic activation molecule family member 1)
- PRF1 (perforin 1)
- LY86 (lymphocyte antigen 86)
- MNDA (myeloid cell nuclear differentiation antigen)
- TRGC1 (T cell receptor gamma constant 1)
- P2RY10 (P2Y receptor family member 10)
- SIRPG (signal regulatory protein gamma)
- CD40LG (CD40 ligand)
- CD244 (CD244 molecule)
- IGLC2 (immunoglobulin lambda constant 2)
- GIMAP5 (GTPase, IMAP family member 5)
- SELL (selectin L)
- CCL19 (C-C motif chemokine ligand 19)
- LILRB2 (leukocyte immunoglobulin like receptor B2)
- GRAP2 (GRB2 related adaptor protein 2)
- GZMH (granzyme H)
- PLCB2 (phospholipase C beta 2)
- RASGRP2 (RAS guanyl releasing protein 2)
- GIMAP4 (GTPase, IMAP family member 4)
- FAM78A (family with sequence similarity 78 member A)
- ICOS (inducible T cell costimulator)
- CPNE5 (copine 5)
- CD300A (CD300a molecule)
- CD2 (CD2 molecule)
- CD19 (CD19 molecule)
- TIFAB (TIFA inhibitor)
- IGHG1 (immunoglobulin heavy constant gamma 1 (G1m marker))
- CD48 (CD48 molecule)
- ITGAL (integrin subunit alpha L)
- FCGR3A (Fc gamma receptor IIIa)
- IGHM (immunoglobulin heavy constant mu)
- TLR7 (toll like receptor 7)
- GZMK (granzyme K)
- TFEC (transcription factor EC)
- PLEK (pleckstrin)
- UBASH3A (ubiquitin associated and SH3 domain containing A)
- CD79A (CD79a molecule)
- CCR5 (C-C motif chemokine receptor 5)
- RGS18 (regulator of G protein signaling 18)
- THEMIS (thymocyte selection associated)
- TRAT1 (T cell receptor associated transmembrane adaptor 1)
- CD247 (CD247 molecule)
- IGLC3 (immunoglobulin lambda constant 3 (Kern-Oz+ marker))
- P2RY13 (purinergic receptor P2Y13)
- IGHG2 (immunoglobulin heavy constant gamma 2 (G2m marker))
- IL10RA (interleukin 10 receptor subunit alpha)
- TBX21 (T-box transcription factor 21)
- ZNF831 (zinc finger protein 831)
